Organism: Homo sapiens
Source: DisGeNET, all sources
Class: Disease or Syndrome

Score 0.3 or more (14):
DAG1, POMGNT1, RXYLT1, GMPPB, FKRP, FKTN, LARGE1, POMT1, B4GAT1, POMT2, POMK, POMGNT2, B3GALNT2, CRPPA

Score below 0.1, mostly text-mined (1):
DPM3

Disease: alpha-Dystroglycanopathies
UMLS: C2936406
